Organism: Rattus norvegicus
Source: Gene Ontology annotations
Aspect: biological process
Evidence codes: IEA electronic annotation

Genes annotated directly (1):
- Tarbp2 (Tarbp2 subunit of RISC loading complex): involved in, IEA

GO term: regulation of siRNA processing
Any process that modulates the frequency, rate or extent of siRNA processing.
Identifier: GO:0070921
Synonyms: regulation of chromatin silencing by small RNA, production of siRNA; regulation of production of siRNA involved in chromatin silencing by small RNA; regulation of production of siRNA involved in RNA interference; regulation of RNA interference, production of siRNA
Parent terms: is a regulation of regulatory ncRNA processing
Regulates: regulates siRNA processing
